ETV2 (ETS variant transcription factor 2)
Homo sapiens, ChEA3 tissue library, colon

Content: genes co-expressed with the factor in samples of this tissue

Co-expressed genes (300):
CYB5D2 STYXL1 FMC1 RP11-97C18.1 C5orf34 SDR42E2 MROH8 RBM14-RBM4 FRG2C AC069368.3 PMS2P2 UST RFESD RP11-195F19.5 PROCA1 SNAP47 CETN3 LNP1 EEF1AKMT1 RP11-729L2.2 ABHD5 AC037459.4 RAB4B-EGLN2 HIGD2B ZBED8L
SUPT20HL2 ZNF324B ZKSCAN8P1 NLRP14 RP11-541E12.1 ADRB2 EIF4BP9 DNAAF19 SPMIP6 RPL37AP1 METTL1 CIMIP2B RP11-209A2.1 HAPLN2 SPMAP2L RIBC2 ELP6 C9orf43 TMEM60 NKAPL RP11-514O12.4 RP11-211N8.3 U91328.2 CORO6 ZNF235
TEC POP4 HNRNPA1P36 RP11-211G3.2 HOXA2 C18ORF21 PRR3 RP11-846F4.6 MTERF2 BCL7B LIN7B RAP2CP1 DOLPP1 CTD-2135J3.4 NTMT1 BORCS6 SUGP1 ZNRD2 ANAPC15 EMILIN3 NOL3 RP11-174O3.3 TPTE2P5 FHL3 UBE2F-SCLY
MPV17L2 RP1-313L4.4 RP11-452D2.2 CMC4 SHF PEX39 ZBED8 HES1 CCDC71 LIMS3 ABHD17AP6 NIF3L1 FDXACB1 ABCF3 OSER1 IFT43 STAG3L1 TMEM216 WDR86 TIMM8A FAR2P3 KCTD7 ADHFE1 RP11-290H9.2 ZGPAT
SWI5 KMT5C CTD-2410N18.5 HIRIP3 DEMA1 NUDT13 ATRIP MRPL55 CCAR1 ZNF248 PIAS3 C1orf50 WBP1 HNRNPKP4 UBAP2 C12orf57 ZNF528 ZNF287 RP11-864I4.1 MRPS28 HPF1 C10orf88 AC006486.9 ZNF570 C16orf86
SH3BGR NDUFS7 VCPKMT TRADD NGF NUDT18 COQ10B TTC33 PMS2P1 TMUB2 ADPRM AC009487.6 COX14 ZNF821 PHOSPHO2 ZNF595 ZNF586 FOXO3B H2BC20P PRICKLE3 EID2B COX7C ATP5MK TMEM17 ST20-MTHFS
LIN37 HELQ FAM76A SNX17 LINC02693 MAGIX NPM1P14 LAGE3 PSTK SAP30 ING1 PAM16 TRIM32 CCDC7 IL23A CCDC163 RP11-51L5.7 STX8 KANSL1L THUMPD2 MTHFR TAF6L C2orf42 SLC25A41 FHL5
KCNAB3 HYLS1 SNHG32 RUFY1 KLF15 CCNH MAGOH BEX4 FSD2 ALG5 SIAE SCAND3 ASH2L MRPL40 RMND5B SYN3 SLC39A1 FBXO4 VASN NOP10 CA5BP1 HIKESHI GNL3 MNX1 NHEJ1
RELL1 APBA3 DCPS CDC5L RUMY1 CARD9 PRRT1 PARP16 CCDC142 TMC5 C18orf32 ZSCAN16 SS18L2 GPS2P1 MKKS ZNF250 TADA1 SGF29 ZNF707 CTD-2006C1.13 LSM6 TMEM200B AD000671.6 MESP1 YTHDF2
LAMTOR2 ARTN TSSK6 WBP4 RANBP1 HES7 MRPL27 PTRH2 SEMA6C RP11-212P7.1 TTC1 C19orf48P C11orf98 CREB3 PABPC5 THAP8 GNPAT WDR74 ALKBH6 SETD9 FTH1P20 QRICH1 ZBTB16 DUSP12 CTU1
COPS9 DYNLRB1 UBXN1 RMI1 CHUK CDKN2AIP USP42 FERRY3 C1orf52 C10orf95 PDCL3 NOP58 AKT1S1 AIMP2 GPANK1 YPEL4 CTD-2554C21.1 TRMT2A NOSIP RNF13 PFDN4 PPP2R3C C1D RP11-172F4.2 ZNF540
TARS2 BLVRB SETP5 SBDSP1 IL36R RPS26 HS1BP3 HNRNPA1P33 RIC8A DDX39B H4C5 H2AC19 DEAF1 SYNGR4 UBALD1 CTC1 ATF1 SERF1B DKC1 SLC9A5 EXTL1 GTPBP8 COL8A2 ITGB1BP2 RP11-274B18.3
